microRNA set: regulation of centromeric sister chromatid cohesion
Species: Homo sapiens
Database: miEAA, miRPathDB GO Biological process mature

microRNAs (5):
hsa-miR-221-3p, hsa-miR-34a-3p, hsa-miR-34a-5p, hsa-miR-34b-5p, hsa-miR-34c-3p
